Relations of Homo sapiens AUH in curated interaction databases, through Pathway Commons

AUH interacts with AARS2 (BioGRID) [PMID 32877691]; AASS (BioGRID) [PMID 32877691]; ABCB7 (BioGRID) [PMID 32877691]; ACAD9 (BioGRID) [PMID 32877691]; ACAT1 (BioGRID) [PMID 32877691]; ACOT1 (BioGRID) [PMID 32877691]; ACOT2 (BioGRID) [PMID 32877691]; AFG3L2 (BioGRID) [PMID 32877691]; AK4 (BioGRID) [PMID 32877691]; ALAS1 (BioGRID) [PMID 32877691]; ALDH2 (BioGRID) [PMID 32877691]; ALDH4A1 (BioGRID) [PMID 32877691]; ALKBH5 (BioGRID) [PMID 35831314]; ALYREF (BioGRID) [PMID 32877691]; ANGEL2 (BioGRID) [PMID 32877691]; ATP5F1B (BioGRID) [PMID 32877691]; ATP5F1D (BioGRID) [PMID 28514442, 32877691, 33961781]; ATP5MF-PTCD1 (BioGRID) [PMID 32877691]; ATP5MG (BioGRID) [PMID 32877691]; ATP5PB (BioGRID) [PMID 32877691]; ATP5PD (BioGRID) [PMID 32877691]; ATP5PF (BioGRID) [PMID 32877691]; ATP5PO (BioGRID) [PMID 32877691]; ATPAF1 (BioGRID) [PMID 32877691]; BCKDHA (BioGRID) [PMID 31536960, 32877691].
AUH interacts with BCS1L (BioGRID) [PMID 32877691]; BPNT1 (BioGRID) [PMID 28514442, 33961781]; C2orf49 (BioGRID) [PMID 35831314]; CARS2 (BioGRID) [PMID 32877691]; CDK5RAP1 (BioGRID) [PMID 32877691]; CENPV (BioGRID) [PMID 32877691]; CLPP (BioGRID) [PMID 32877691]; CLPX (BioGRID) [PMID 32877691]; COQ5 (BioGRID) [PMID 32877691]; COX4I1 (BioGRID) [PMID 32877691]; COX5A (BioGRID) [PMID 32877691]; COX5B (BioGRID) [PMID 33961781]; COX6C (BioGRID) [PMID 31536960]; COX7B (BioGRID) [PMID 31536960]; CPLANE1 (IntAct/BioGRID) [PMID 30021884]; CS (BioGRID) [PMID 32877691]; CTNNB1 (BioGRID) [PMID 31536960]; DAP3 (BioGRID) [PMID 32877691]; DARS2 (BioGRID) [PMID 32877691]; DBT (BioGRID) [PMID 32877691]; DDX24 (BioGRID) [PMID 32877691]; DDX28 (BioGRID) [PMID 32877691]; DDX39A (BioGRID) [PMID 32393512]; DDX50 (BioGRID) [PMID 32877691]; DDX54 (BioGRID) [PMID 32877691].
AUH interacts with DHTKD1 (BioGRID) [PMID 32877691]; DHX30 (BioGRID) [PMID 32877691]; DLAT (BioGRID) [PMID 32877691]; DLST (BioGRID) [PMID 32877691]; DNAJC11 (BioGRID) [PMID 31536960]; EARS2 (BioGRID) [PMID 32877691]; ECH1 (BioGRID) [PMID 32877691]; ECHDC2 (BioGRID) [PMID 26186194, 28514442, 33961781]; ECHS1 (BioGRID) [PMID 32877691]; ECI2 (BioGRID) [PMID 32877691]; ECSIT (BioGRID) [PMID 32877691]; ELAC2 (BioGRID) [PMID 32877691]; ERAL1 (BioGRID) [PMID 32877691]; ETFA (BioGRID) [PMID 32877691]; ETFB (BioGRID) [PMID 32877691]; FAM107A (BioGRID) [PMID 28604741]; FASTKD2 (BioGRID) [PMID 32877691]; FASTKD5 (BioGRID) [PMID 32877691]; FECH (BioGRID) [PMID 32877691]; FLAD1 (BioGRID) [PMID 32877691]; FOSB (BioGRID) [PMID 33961781]; FOXRED1 (BioGRID) [PMID 32877691]; GADD45GIP1 (BioGRID) [PMID 32877691]; GARS1 (BioGRID) [PMID 32877691]; GATB (BioGRID) [PMID 32877691].
AUH interacts with GATC (BioGRID) [PMID 32877691]; GCDH (BioGRID) [PMID 32877691]; GFM1 (BioGRID) [PMID 32877691]; GLS (BioGRID) [PMID 32877691]; GLUD1 (BioGRID) [PMID 32877691]; GRPEL1 (BioGRID) [PMID 32877691]; GRSF1 (BioGRID) [PMID 32877691]; GTPBP10 (BioGRID) [PMID 32877691]; GTPBP3 (BioGRID) [PMID 32877691]; GTPBP6 (BioGRID) [PMID 32877691]; GUF1 (BioGRID) [PMID 32877691]; HADH (BioGRID) [PMID 32877691]; HADHA (BioGRID) [PMID 32877691]; HARS2 (BioGRID) [PMID 32877691]; HINT2 (BioGRID) [PMID 32877691, 33961781]; HNRNPAB (BioGRID) [PMID 32877691]; HNRNPDL (BioGRID) [PMID 32877691]; HNRNPL (BioGRID) [PMID 32877691]; HSD17B10 (BioGRID) [PMID 32877691]; HSDL2 (BioGRID) [PMID 32877691]; HSP90B1 (BioGRID) [PMID 31536960]; HSPD1 (BioGRID) [PMID 32877691]; HSPE1 (BioGRID) [PMID 32877691]; IARS2 (BioGRID) [PMID 32877691]; IBA57 (BioGRID) [PMID 32877691].
AUH interacts with IDH3B (BioGRID) [PMID 32877691]; IMMT (BioGRID) [PMID 32877691]; KGD4 (BioGRID) [PMID 32877691]; LACTB (BioGRID) [PMID 31536960]; LARS2 (BioGRID) [PMID 32877691]; LETM1 (BioGRID) [PMID 32877691]; LONP1 (BioGRID) [PMID 32877691]; LRPPRC (BioGRID) [PMID 31536960, 32877691]; LUC7L (BioGRID) [PMID 32877691]; LYRM4 (BioGRID) [PMID 32877691]; LYRM7 (BioGRID) [PMID 32877691]; MDH2 (BioGRID) [PMID 32877691]; ME2 (BioGRID) [PMID 32877691]; MEF2D (BioGRID) [PMID 35831314]; METTL15 (BioGRID) [PMID 32877691]; MGME1 (BioGRID) [PMID 32877691]; MMAB (BioGRID) [PMID 32877691]; MMUT (BioGRID) [PMID 32877691]; MRM3 (BioGRID) [PMID 32877691]; MRPL1 (BioGRID) [PMID 32877691]; MRPL10 (BioGRID) [PMID 32877691]; MRPL12 (BioGRID) [PMID 32877691]; MRPL13 (BioGRID) [PMID 32877691]; MRPL14 (BioGRID) [PMID 32877691]; MRPL15 (BioGRID) [PMID 32877691].
AUH interacts with MRPL16 (BioGRID) [PMID 32877691]; MRPL17 (BioGRID) [PMID 32877691]; MRPL18 (BioGRID) [PMID 32877691]; MRPL19 (BioGRID) [PMID 32877691]; MRPL2 (BioGRID) [PMID 32877691]; MRPL20 (BioGRID) [PMID 32877691]; MRPL21 (BioGRID) [PMID 28514442, 32877691, 33961781]; MRPL22 (BioGRID) [PMID 32877691]; MRPL23 (BioGRID) [PMID 32877691]; MRPL24 (BioGRID) [PMID 32877691]; MRPL27 (BioGRID) [PMID 32877691]; MRPL28 (BioGRID) [PMID 32877691]; MRPL3 (BioGRID) [PMID 32877691]; MRPL32 (BioGRID) [PMID 32877691]; MRPL37 (BioGRID) [PMID 32877691]; MRPL38 (BioGRID) [PMID 32877691]; MRPL39 (BioGRID) [PMID 32877691]; MRPL4 (BioGRID) [PMID 32877691]; MRPL40 (BioGRID) [PMID 32877691]; MRPL41 (BioGRID) [PMID 32877691]; MRPL42 (BioGRID) [PMID 32877691]; MRPL43 (BioGRID) [PMID 32877691]; MRPL44 (BioGRID) [PMID 32877691]; MRPL45 (BioGRID) [PMID 32877691]; MRPL46 (BioGRID) [PMID 32877691].
AUH interacts with MRPL47 (BioGRID) [PMID 32877691]; MRPL48 (BioGRID) [PMID 32877691]; MRPL49 (BioGRID) [PMID 32877691]; MRPL50 (BioGRID) [PMID 32877691]; MRPL51 (BioGRID) [PMID 32877691]; MRPL53 (BioGRID) [PMID 32877691]; MRPL55 (BioGRID) [PMID 32877691]; MRPL58 (BioGRID) [PMID 32877691]; MRPL9 (BioGRID) [PMID 32877691]; MRPS10 (BioGRID) [PMID 32877691]; MRPS11 (BioGRID) [PMID 32877691]; MRPS14 (BioGRID) [PMID 32877691]; MRPS16 (BioGRID) [PMID 32877691]; MRPS17 (BioGRID) [PMID 32877691]; MRPS18A (BioGRID) [PMID 32877691]; MRPS18B (BioGRID) [PMID 32877691]; MRPS18C (BioGRID) [PMID 32877691]; MRPS2 (BioGRID) [PMID 32877691]; MRPS22 (BioGRID) [PMID 32877691]; MRPS23 (BioGRID) [PMID 32877691]; MRPS24 (BioGRID) [PMID 32877691]; MRPS25 (BioGRID) [PMID 32877691]; MRPS26 (BioGRID) [PMID 32877691]; MRPS27 (BioGRID) [PMID 32877691]; MRPS28 (BioGRID) [PMID 32877691].
AUH interacts with MRPS30 (BioGRID) [PMID 32877691]; MRPS31 (BioGRID) [PMID 32877691]; MRPS33 (BioGRID) [PMID 32877691]; MRPS34 (BioGRID) [PMID 32877691]; MRPS35 (BioGRID) [PMID 32877691]; MRPS5 (BioGRID) [PMID 32877691]; MRPS6 (BioGRID) [PMID 32877691]; MRPS7 (BioGRID) [PMID 32877691]; MRPS9 (BioGRID) [PMID 32877691]; MRRF (BioGRID) [PMID 32877691]; MTERF3 (BioGRID) [PMID 32877691]; MTG2 (BioGRID) [PMID 32877691]; MTHFD2 (BioGRID) [PMID 32877691]; MTIF2 (BioGRID) [PMID 32877691]; MTNAP1 (BioGRID) [PMID 32877691]; MVB12A (BioGRID) [PMID 35831314]; NARS2 (BioGRID) [PMID 32877691]; NDUFA12 (BioGRID) [PMID 32877691]; NDUFA2 (BioGRID) [PMID 32877691]; NDUFA5 (BioGRID) [PMID 32877691]; NDUFA6 (BioGRID) [PMID 32877691]; NDUFA7 (BioGRID) [PMID 32877691]; NDUFA9 (BioGRID) [PMID 32877691]; NDUFAB1 (BioGRID) [PMID 32877691]; NDUFAF1 (BioGRID) [PMID 32877691].
AUH interacts with NDUFAF2 (BioGRID) [PMID 32877691]; NDUFAF3 (BioGRID) [PMID 32877691]; NDUFAF4 (BioGRID) [PMID 32877691]; NDUFAF5 (BioGRID) [PMID 32877691]; NDUFS1 (BioGRID) [PMID 32877691]; NDUFS2 (BioGRID) [PMID 32877691]; NDUFS3 (BioGRID) [PMID 32877691]; NDUFS4 (BioGRID) [PMID 32877691]; NDUFS6 (BioGRID) [PMID 32877691]; NDUFS7 (BioGRID) [PMID 32877691]; NDUFS8 (BioGRID) [PMID 32877691]; NDUFV1 (BioGRID) [PMID 32877691]; NDUFV2 (BioGRID) [PMID 32877691]; NDUFV3 (BioGRID) [PMID 32877691]; NFS1 (BioGRID) [PMID 32877691]; NFU1 (BioGRID) [PMID 32877691]; NGRN (BioGRID) [PMID 32877691]; NIPSNAP1 (BioGRID) [PMID 31536960, 32877691]; NIPSNAP2 (BioGRID) [PMID 31536960]; NME4 (BioGRID) [PMID 32877691]; NNT (BioGRID) [PMID 32877691]; NOA1 (BioGRID) [PMID 32877691]; NSA2 (BioGRID) [PMID 32877691]; NT5DC2 (BioGRID) [PMID 32877691]; NTPCR (BioGRID) [PMID 32877691].
AUH interacts with NUBPL (BioGRID) [PMID 32877691]; NUDT19 (BioGRID) [PMID 32877691]; OAT (BioGRID) [PMID 32877691]; OGDH (BioGRID) [PMID 32877691]; OXA1L (BioGRID) [PMID 32877691]; OXCT1 (BioGRID) [PMID 32877691]; OXLD1 (BioGRID) [PMID 26186194, 28514442, 33961781]; P4HA1 (BioGRID) [PMID 31536960]; PAM16 (BioGRID) [PMID 32877691]; PDCD11 (BioGRID) [PMID 32877691]; PDE12 (BioGRID) [PMID 32877691]; PDHA1 (BioGRID) [PMID 32877691]; PDHB (BioGRID) [PMID 31536960, 32877691]; PDK1 (BioGRID) [PMID 32877691]; PDK3 (BioGRID) [PMID 32877691]; PDPR (BioGRID) [PMID 32877691]; PLOD1 (BioGRID) [PMID 32877691]; PNPT1 (BioGRID) [PMID 32877691]; POLDIP2 (BioGRID) [PMID 32877691]; POLG (BioGRID) [PMID 32877691]; POLRMT (BioGRID) [PMID 32877691]; PPA2 (BioGRID) [PMID 32877691]; PPIF (BioGRID) [PMID 32877691]; PRDX3 (BioGRID) [PMID 32877691]; PREPL (BioGRID) [PMID 32877691].
AUH interacts with PRKN (BioGRID) [PMID 35256949]; PRORP (BioGRID) [PMID 32877691]; PTCD3 (BioGRID) [PMID 32877691]; PUS1 (BioGRID) [PMID 32877691]; PYCR1 (BioGRID) [PMID 32877691]; PYCR2 (BioGRID) [PMID 32877691]; QRSL1 (BioGRID) [PMID 32877691]; RAB5IF (BioGRID) [PMID 31536960]; RAD21 (BioGRID) [PMID 32877691]; RAF1 (BioGRID) [PMID 36244648]; RBFA (BioGRID) [PMID 32877691]; RCC1L (BioGRID) [PMID 32877691]; RPS15A (BioGRID) [PMID 32877691]; RTN4IP1 (BioGRID) [PMID 32877691]; SARS2 (BioGRID) [PMID 32877691]; SDHA (BioGRID) [PMID 32877691]; SDHAF3 (BioGRID) [PMID 32877691]; SDHB (BioGRID) [PMID 32877691]; SHMT2 (BioGRID) [PMID 32877691]; SLC30A9 (BioGRID) [PMID 32877691]; SLIRP (BioGRID) [PMID 32877691]; SSRP1 (BioGRID) [PMID 32877691]; STOML2 (BioGRID) [PMID 32877691]; SUCLA2 (BioGRID) [PMID 32877691]; SUCLG1 (BioGRID) [PMID 32877691].
AUH interacts with SULT1A1 (BioGRID) [PMID 35831314]; SUPV3L1 (BioGRID) [PMID 32877691]; TACO1 (BioGRID) [PMID 32877691]; TARS2 (BioGRID) [PMID 32877691]; TEFM (BioGRID) [PMID 32877691]; TFAM (BioGRID) [PMID 32877691]; THEM4 (BioGRID) [PMID 32877691]; THG1L (BioGRID) [PMID 32877691]; THNSL1 (BioGRID) [PMID 32877691]; TIMM44 (BioGRID) [PMID 32877691]; TM9SF3 (BioGRID) [PMID 32877691]; TRAP1 (BioGRID) [PMID 32877691]; TRMT10C (BioGRID) [PMID 32877691]; TRMT5 (BioGRID) [PMID 32877691]; TRMT61B (BioGRID) [PMID 32877691]; TRUB2 (BioGRID) [PMID 32877691]; TSFM (BioGRID) [PMID 32877691]; TWNK (BioGRID) [PMID 32877691]; UQCC1 (BioGRID) [PMID 32877691]; UQCRFS1 (BioGRID) [PMID 32877691, 33961781]; VARS2 (BioGRID) [PMID 32877691]; VAV2 (BioGRID) [PMID 35831314]; VWA8 (BioGRID) [PMID 32877691]; XPNPEP3 (BioGRID) [PMID 35831314]; YARS2 (BioGRID) [PMID 32877691].
AUH interacts with ZRANB1 (BioGRID) [PMID 35944360].